Organism: Mus musculus
Source: Gene Ontology annotations
Aspect: cellular component
Evidence codes: ISO sequence orthology

Genes annotated directly (1):
- Zfp64 (zinc finger protein 64): located in, ISO

GO term: megasporocyte nucleus
The nucleus of a megasporocyte, a diploid cell that undergoes meiosis to produce four megaspores, and its descendents.
Identifier: GO:0043076
Synonyms: megaspore mother cell nucleus
Parent terms: is a nucleus
